lateral part of r4B
Mus musculus, Enrichr library Allen Brain Atlas

Set type: genes expressed above or below the brain average in a brain structure
Resource: http://www.brain-map.org/

Up-regulated or higher (301):
Abcc2, Abhd11, Acadm, Acoxl, Adamdec1, Adamts14, Adamtsl5, Adgrg7, Agmat, Aldoc, Alkbh4, Allc, Anln, Ano4, Ap1g2, Aqp9, Armcx6, Asb12, Atad2b, Atic, Atp5pf, Atp8b1, Atpsckmt, Bank1, Bcl2l13,
Bcl6b, Bcl7b, Blmh, Bud23, C10ORF88, C19ORF81, C1ORF233, C1ql4, Ca1, Casp14, Casp8, Cast, Ccr3, Cd200r1, Cd48, Cdca7, Cdcp2, Cdkn2d, Cdv3, Cgnl1, Cidea, Cisd2, Clec4a2, Clpb, Col14a1,
Coq7, Cox16, Crbn, Crygn, Crygs, Scp2, Cyb5d1, Dbh, Dbx1, Diaph3, Dipk1a, Dlgap5, Dnai7, Dnajc1, Dppa4, Eif5a2, Emilin2, Emilin3, Entpd3, Erich1, Esyt1, Exoc2, Fes, Fgd6, Fkbp11,
Flt4, Fnta, Fst, G0s2, Gabrp, Galk1, Gdap2, Gem, Gfi1, Gfra4, Gfus, Gins4, Gja3, Gjb1, Glra4, Gnmt, Golt1a, Gpr143, Grhpr, Gsdmd, Gsdme, Gsta3, Gstm3, Hao1, Hmg20b,
Hmox1, Hoxb4, Hpn, Hsd17b2, Hsf2bp, Hspb2, Icam4, Ift122, Il1rl1, Insl6, Itpripl1, Kat2b, Katnip, Kcna10, Kcnh6, Kcnj1, Kcnj14, Kcnq4, Kctd15, Kdm2b, KIAA1614, Kif12, Klf1, Klhl15, Klhl24,
Krt13, Krt16, Ldhc, Letmd1, Liph, Lmo1, Lmo2, Lrba, Lrfn3, Lrrc27, Lrrc69, Lrriq4, Lsm4, Lysmd1, Macrod1, Mat1a, Mettl14, Mfsd6l, Mipol1, Mkrn2, Mmp9, Mnat1, Mogs, Mrap2, Mrgprf,
Mrpl12, Mrpl19, Mrpl47, Mrps35, Pip, Mto1, Mtrr, Muc6, Nat1, Ndufab1, Nefh, Nek5, Neurod4, Neurog1, Ninj2, Nudt7, Ocm, Or4b1, Or51i1, Or52b4, P2ry10, P2ry2, Papln, Pask, Pcolce2,
Pex14, Pfn3, Pglyrp2, Pgm3, Pgr, Phospho2, Pigz, Plaat3, Pld1, Plg, Plxna3, Pnpla2, Rpa2, Polr3g, Popdc3, Ppih, Ppip5k2, Ppl, Pram1, Prelid3b, Prmt3, Prrt4, Pmp22, Pycr3, Rab7b,
Rab8a, Rassf6, Reg3a, Rel, Retsat, Rfk, Rinl, Rnase4, Rnaseh2a, Rnd3, Rnf128, Rraga, Rtn2, S100a14, S100a16, S100b, Sack1b, Samd11, Samd3, Sap30l, Sardh, Sbno2, Sdr39u1, Sebox, Sgca,
Spp1, Sgpp2, Shisal2b, Siah3, Skp2, Slc11a2, Slc35a3, Slc38a2, Slc39a14, Slc45a3, Slc4a9, Slc6a9, Slc9a8, Smurf1, Snx20, Snx8, Spaca3, Spdya, Spsb2, Stambpl1, Stat2, Steap4, Stk11ip, Stk31, Stk32a,
Styxl1, Surf2, Sv2c, Syt15, Tatdn1, Tbc1d2b, Tcf15, Tcirg1, Tgfb1i1, Tgm1, Thrsp, Tigd3, Tmem125, Tmem207, Tmem219, Tmem38b, Tmem53, Tmem62, Tmem87a, Tmigd1, Tmprss12, Tmub1, Tnfsf14, Topbp1, TPD52L3,
Trip4, Trmt11, Tsfm, Ttbk2, Ttc9c, Ttf2, Ttll9, Ttn, Tubb4a, Ubd, Ublcp1, Ufsp2, Unc119, Upf2, Usp25, Vac14, Vipr2, Wdr41, Wee2, Wnt8b, Ythdf2, Zdhhc19, Zfand2a, Zfp296, Zfp800,
ZNF169

Down-regulated or lower (300):
Dlx6 Ripor2 Cldn19 Lrrc8b Aqp2 CYP21A2 Ppp1r16a Prr14 Calb1 Sh2d6 Alg3 Alox12b Sh3bp2 Chchd4 Sap130 Pdgfc Marveld1 Ap1s3 Rfx6 Sfxn3 Kdm6a Slc5a12 Hs1bp3 Pdzrn3 Arid5a
Gldc Kptn Gpr20 Kmt5b Sh2d1a H2ac15 Erbin Rcn1 Lims2 Safb Tceanc Reln Gpr146 Arglu1 Smagp Cybb Zfp865 Fer1l5 Serp2 Terb1 Cstf3 Or1q1 C16ORF96 Unc5c Rab21
Cyld Mro Gpr35 Nr3c1 Ptcra Lamp3 Fyn Cd300lb Arl13a E2f2 Or2t6 Sema4c Piwil4 Troap C2ORF49 Hacl2 Pcdha11 Ilk Zbtb37 Cd300ld Hc Reg3g Efna2 Man1c1 C12ORF57
Paqr6 P2ry6 Cnn2 Fkbp10 Gnai2 Psme1 Fmn1 Polq Fancl Septin5 Kcnf1 Prrg3 Samd5 Fgf13 CYP3A7 Syt16 Sphk2 Wt1 Myh13 Lmtk3 Selenon Kcng3 Bmp2 Col4a1 KIF4A
Il17re Ffar2 Or6b1 Tmem82 Cnot8 Fap Pcdha10 Fam110d Adsl Dpy19l3 Sgip1 Themis Npas2 Nsl1 Unk Camk2a C17ORF104 Qpctl Sar1a C8ORF76 Tdrd5 Adamts20 Lpar5 Mmd Pdx1
Cck Six5 Rnf169 Pate2 Ccdc63 Susd5 Zfp551 Vwde Ticam1 Hps1 Irf5 Smarca1 Pcdhga10 Npff Plekhg6 Slc13a2 Pou5f2 Mpzl1 Or4k2 Kat2a Cpne2 Dnajb13 Tnfrsf18 Alas2 Nlgn3
Pgk2 Mrpl14 Rad51c Cd53 Amt C9ORF117 Dipk1c Sergef C8g Pla2g4f C1QTNF9B Nsmce4a OR5J2 Bsx Cnfn Rasal3 Osr2 Lrrc38 Fshr Ahctf1 Nmu Unc5d Mertk C4ORF47 Cyria
Itgal Klf4 Mov10 Rbm44 Slc46a2 Frmd6 Brdt Slc1a3 Smpd3 Pknox2 Tas2r131 Drd1 Grb7 Dnai3 Fzd3 Cacna1g Dbx2 Snrnp40 L3mbtl3 Tub Cxadr Hpcal4 Col8a2 Cxcl10 Pcdhga8
Mtrf1l Pum2 Adap2 Sec61a1 Osgep Rhbg Dcaf12l2 Efcab9 Cutc Rnf215 Cebpa Hif3a Ppwd1 C1ORF95 Crhr2 Astn1 Adamtsl1 Rgs12 Gpa33 Opn3 Sbf2 Trpc7 Gprin1 B4galt4 Clk4
Gins2 Atxn7l1 Snx33 Dcaf7 Spam1 Slc36a2 Cxcr1 Cpsf7 Pdlim5 Nlrc4 Rnh1 Dlk2 Itga11 Brd2 Foxg1 Tigd5 MRGPRX4 Mgst2 Arpc1b Armc10 Pcdhga11 Glce Gria1 Slc16a11 Tmem91
Gnb4 Cpne7 Kctd12 Qsox2 As3mt Grtp1 Ncoa5 Sdc3 Arl4a Foxj2 Foxc1 Tac1 Ajap1 Tmprss11e Slc16a5 Tmem47 Ndp Ap3d1 Nccrp1 Rs1 Cntnap3 Rgs9bp Arl15 Mbd2 Ccin
Uchl5 Slc22a6 Ddx6 Amn1 Lama4 Ccnc Golga2 Opn4 DEFB116 E2f5 Acmsd Grik5 ZNF7 Slc22a16 Prex2 Kl Xbp1 Elf1 Or10j5 LOC102288414 Pdzrn4 Atf5 Hes1 Gbx1 Noc4l
